Organism: Xenopus laevis
Source: Gene Ontology annotations
Aspect: biological process
Evidence codes: ISO sequence orthology

Genes annotated directly (1):
- fzd4.S (frizzled class receptor 4 S homeolog): acts upstream of or within, ISO PMID:11044615

GO term: progesterone secretion
The regulated release of progesterone, a steroid hormone, by the corpus luteum of the ovary and by the placenta.
Identifier: GO:0042701
Parent terms: is a cellular process involved in reproduction in multicellular organism; is a ovulation cycle process; is a steroid hormone secretion; part of luteinization
